Organism: Caenorhabditis elegans
Source: WormBase phenotype annotations

Genes whose perturbation gives this phenotype (26):
- unc-7 (Innexin;Innexin unc-7): (allele) WBPaper00033075
- cima-1 (Major facilitator superfamily (MFS) profile domain-containing protein): (allele) WBPaper00043941; (RNAi) WBPaper00043941
- syd-1 (Rho GTPase-activating protein syd-1): (allele) WBPaper00005543; (allele) WBPaper00032993
- ppfr-1 (Serine/threonine-protein phosphatase 4 regulatory subunit 1): (allele) WBPaper00051184
- cdc-42 (Cell division control protein 42 homolog): (allele) WBPaper00059357; (RNAi) WBPaper00059357
- T06A10.108: (allele) WBPaper00051184
- mir-2 (ncRNA): (allele) WBPaper00051184
- M04C9.10: (allele) WBPaper00051184
- unc-5 (Netrin receptor unc-5): (allele) WBPaper00032163
- dbl-1 (Protein dbl-1): (allele) WBPaper00031872
- apa-2 (AP-2 complex subunit alpha): (allele) WBPaper00042286
- egl-15 (Myoblast growth factor receptor egl-15;receptor protein-tyrosine kinase): (allele) WBPaper00043941
- unc-55 (Nuclear hormone receptor unc-55): (allele) WBPaper00040787
- unc-9 (Innexin;Innexin unc-9): (allele) WBPaper00033075
- nrde-4 (ANK_REP_REGION domain-containing protein): (allele) WBPaper00043941
- mel-46 (ATP-dependent RNA helicase;Helicase C-terminal domain-containing protein): (allele) WBPaper00051184
- R07G3.8 (CYRIA/CYRIB Rac1 binding domain-containing protein): (allele) WBPaper00059357
- unc-6 (Netrin unc-6): (allele) WBPaper00032163
- goa-1 (Guanine nucleotide-binding protein G(o) subunit alpha): (allele) WBPaper00031872
- hbl-1 (C2H2-type domain-containing protein;Hunchback-like protein): (allele) WBPaper00040787
- syg-2 (Nephrin;Synaptogenesis protein syg-2): (allele) WB:WBVar00249881
- unc-1 (Band 7 domain-containing protein;Protein unc-1): (allele) WBPaper00033075
- syd-2 (Liprin-alpha): (allele) WBPaper00003678
- hlb-1 (Liprin-beta homolog): (allele) WBPaper00033002
- pes-7 (Calponin-homology (CH) domain-containing protein): (allele) WBPaper00059357; (RNAi) WBPaper00059357
- rpm-1 (E3 ubiquitin-protein ligase rpm-1): (allele) WBPaper00004147

Further genes annotated to more specific terms (3):
mec-12, mec-7, mec-15

Phenotype: presynaptic component localization variant
Animals display variations in the distribution of the constituents that make up the synaptic machinery such as those required for priming, docking or fusion of vesicles at the active zone, compared to that observed in control animals.
Identifier: WBPhenotype:0000847
Parent terms: is a presynaptic region morphology variant
Child terms with annotated genes: synaptic vesicle tag abnormal in mechanosensory neurons (4)
